# FAS pathway and Stress induction of HSP regulation(Mus musculus)

Organism: Mus musculus (genes given as human orthologs)
Source: Harmonizome dataset WikiPathways Pathways
Set type: pathway

Genes (36):
APAF1 ARHGDIB BCL2 CASP3 CASP6 CASP7 CASP8 CASP9 CFLAR DAXX DFFA DFFB FADD FAF1 FAS FASLG HSPB1 IL1A JUN LMNA LMNB1 LMNB2 MAP2K4 MAP3K1 MAPK8
MAPKAPK2 MAPKAPK3 PAK1 PAK2 PARP1 PRKDC PTPN13 RB1 RIPK2 SPTAN1 TNF

Link: http://www.wikipathways.org/instance/WP571_r71736
